Organism: Schizosaccharomyces pombe
Source: PomBase single-locus phenotype annotations

Genes whose perturbation gives this phenotype (19):
- mre11 (Mre11 nuclease): mre11-D25A (amino_acid_mutation, Not assayed or wild type, Chromatin immunoprecipitation experiment) PMID:12861005
- rqh1 (RecQ type DNA helicase Rqh1): rqh1delta (deletion, Chromatin immunoprecipitation experiment) PMID:17429064
- ssb1 (DNA replication factor A subunit Ssb1): rad11-D223Y (amino_acid_mutation, Not assayed or wild type, Chromatin immunoprecipitation experiment) PMID:26041456; rad11-D223Y (amino_acid_mutation, Not assayed or wild type, Chromatin immunoprecipitation experiment) PMID:17429064
- pot1 (shelterin complex subunit Pot1): pot1-F520A (amino_acid_mutation, Not assayed or wild type, Chromatin immunoprecipitation experiment) PMID:26365187; pot1-I453R (amino_acid_mutation, Not assayed or wild type, Chromatin immunoprecipitation experiment) PMID:26365187; pot1-W519R (amino_acid_mutation, Not assayed or wild type, Chromatin immunoprecipitation experiment) PMID:26365187
- pof8 (LARP7 family RNA-binding protein Pof8/Lar7): pof8-R343A (amino_acid_mutation, Not assayed or wild type, Chromatin immunoprecipitation experiment) PMID:29422503; pof8-[delta390-402] (partial_amino_acid_deletion, Not assayed or wild type, Chromatin immunoprecipitation experiment) PMID:29422503; pof8-Y330A (amino_acid_mutation, Not assayed or wild type, Chromatin immunoprecipitation experiment) PMID:29422503; 2 more
- cut14 (condensin complex SMC subunit Smc2): cut14-208 (amino_acid_mutation, Not assayed or wild type, microscopy) PMID:20709788
- taz1 (telomere length regulator): taz1delta (deletion, Chromatin immunoprecipitation experiment) PMID:18160711
- rif1 (telomere length regulator Rif1): rif1-7A (amino_acid_mutation, Not assayed or wild type, Chromatin immunoprecipitation experiment) PMID:24656819; rif1delta (deletion, Chromatin immunoprecipitation experiment) PMID:11676925
- rad3 (ATR checkpoint kinase Rad3): rad3delta (deletion, Chromatin immunoprecipitation experiment) PMID:20140190; rad3delta (deletion, Chromatin immunoprecipitation experiment) PMID:18160711; rad3(1-1476) (partial_amino_acid_deletion, Not assayed or wild type, Chromatin immunoprecipitation experiment) PMID:20140190
- tls1 (splicing factor Tls1): tls1delta (deletion, microscopy) PMID:25245948
- tpz1 (telomere-protecting protein): tpz1-L449A (amino_acid_mutation, Not assayed or wild type, Chromatin immunoprecipitation experiment) PMID:24013504; tpz1-I77R (amino_acid_mutation, Not assayed or wild type, Chromatin immunoprecipitation experiment) PMID:27253066; tpz1-E74R (amino_acid_mutation, Not assayed or wild type, Chromatin immunoprecipitation experiment) PMID:27253066; 6 more
- ter1 (ncRNA): ter1delta-415-507 (partial_nucleotide_deletion, Not assayed or wild type, Chromatin immunoprecipitation experiment) PMID:26305931
- est1 (telomerase regulator Est1): ccq1-13xMyc-est1 (fusion_or_chimera, Not assayed or wild type, Chromatin immunoprecipitation experiment) PMID:29216371; est1delta (deletion, Chromatin immunoprecipitation experiment) PMID:29422503
- rap1 (telomere-binding protein Rap1): rap1delta (deletion, Chromatin immunoprecipitation experiment) PMID:11676925; rap1-7A (amino_acid_mutation, Not assayed or wild type, Chromatin immunoprecipitation experiment) PMID:31131414
- pku70 (Ku domain protein Pku70): pku70delta (deletion, Chromatin immunoprecipitation experiment) PMID:15485922; pku70delta (deletion, Chromatin immunoprecipitation experiment) PMID:18160711
- ccq1 (shelterin complex HEAT repeat subunit Ccq1): ccq1-F157A,K174E (amino_acid_mutation, Not assayed or wild type, Chromatin immunoprecipitation experiment) PMID:26365187; ccq1-L151R (amino_acid_mutation, Not assayed or wild type, Chromatin immunoprecipitation experiment) PMID:26365187; ccq1-I171R (amino_acid_mutation, Not assayed or wild type, Chromatin immunoprecipitation experiment) PMID:26365187; 2 more
- nbs1 (Mre11 complex BRCT domain subunit Nbs1): nbs1delta (deletion, Chromatin immunoprecipitation experiment) PMID:20140190; nbs1-c60-delta (partial_amino_acid_deletion, Not assayed or wild type, Chromatin immunoprecipitation experiment) PMID:20140190
- trt1 (telomerase reverse transcriptase Trt1): trt1delta::his3+ (disruption, Null, Chromatin immunoprecipitation experiment) PMID:29422503
- poz1 (protein Poz1): poz1-F17A (amino_acid_mutation, Not assayed or wild type, Chromatin immunoprecipitation experiment) PMID:29149597; poz1-R6E (amino_acid_mutation, Not assayed or wild type, Chromatin immunoprecipitation experiment) PMID:29149597; poz1-R196E (amino_acid_mutation, Not assayed or wild type, Chromatin immunoprecipitation experiment) PMID:26365187

Phenotype: normal protein localization to telomere during vegetative growth
A cell phenotype observed in the vegetative growth phase of the life cycle in which the localization of a protein to the telomere of a chromosome is normal (i.e. indistinguishable from wild type).
Identifier: FYPO:0002887
Synonyms: normal protein localisation to chromosome, telomeric region, during vegetative growth; normal protein localisation to telomere during vegetative growth; normal protein localization to chromosome, telomeric region, during vegetative growth
Parent terms: is a normal protein localization during vegetative growth
